Organism: Caenorhabditis elegans
Source: Alliance of Genome Resources disease annotations
Further genes annotated only to more specific terms: 628
Evidence codes: IEA electronic annotation

Associated genes (27):
- atrn-1 (CUB domain-containing protein): implicated via orthology, IEA based on Atrn (Rno)
- cpx-1 (Putative complexin-1): implicated via orthology, IEA based on Cplx1 (Rno)
- dop-2 (Dopamine receptor 2): implicated via orthology, IEA based on DRD2 (Hsa)
- dop-3 (Dopamine receptor 3): implicated via orthology, IEA based on DRD2 (Hsa)
- efn-2 (Ephrin RBD domain-containing protein): implicated via orthology, IEA based on Efnb3 (Mmu)
- efn-3 (Ephrin RBD domain-containing protein): implicated via orthology, IEA based on Efnb3 (Mmu)
- F56A4.3 (GST N-terminal domain-containing protein): implicated via orthology, IEA based on GSTP1 (Hsa)
- F56A4.4 (GST N-terminal domain-containing protein): implicated via orthology, IEA based on GSTP1 (Hsa)
- gst-1 (Glutathione S-transferase P): implicated via orthology, IEA based on GSTP1 (Hsa)
- gst-10 (Glutathione S-transferase P 10;glutathione transferase): implicated via orthology, IEA based on GSTM1 (Hsa); IEA based on GSTP1 (Hsa)
- gst-23 (Glutathione S-transferase): implicated via orthology, IEA based on GSTP1 (Hsa); IEA based on GSTM1 (Hsa)
- gst-25 (Glutathione S-transferase): implicated via orthology, IEA based on GSTP1 (Hsa)
- gst-41 (glutathione transferase): implicated via orthology, IEA based on GSTP1 (Hsa)
- jun-1 (BZIP domain-containing protein;Transcription factor jun-1): marker via orthology, IEA based on Jund (Rno)
- kin-2 (cAMP-dependent protein kinase regulatory subunit): implicated via orthology, IEA based on Prkar1b (Rno)
- mca-1 (Plasma membrane calcium-transporting ATPase mca-1): implicated via orthology, IEA based on Atp2b3 (Rno)
- mca-2 (Calcium-transporting ATPase): implicated via orthology, IEA based on Atp2b3 (Rno)
- mca-3 (Calcium-transporting ATPase): implicated via orthology, IEA based on Atp2b3 (Rno)
- nhr-6 (Nuclear hormone receptor family member nhr-6): implicated via orthology, IEA based on Nr4a1 (Rno)
- pde-5 (putative 3',5'-cyclic phosphodiesterase pde-5): implicated via orthology, IEA based on PDE10A (Hsa)
- polg-1 (DNA-directed DNA polymerase): implicated via orthology, IEA based on POLG (Hsa)
- prx-10 (Peroxisome biogenesis factor 10;Tryptophan--tRNA ligase, mitochondrial): implicated via orthology, IEA based on MSW1 (Sce)
- ser-2 (G-protein coupled receptors family 1 profile domain-containing protein;Tyramine receptor Ser-2): implicated via orthology, IEA based on Htr1a (Rno)
- ser-4 (G-protein coupled receptors family 1 profile domain-containing protein): implicated via orthology, IEA based on Htr1a (Rno), Htr1b (Rno)
- upb-1 (Beta-ureidopropionase): implicated via orthology, IEA based on UPB1 (Hsa)
- vab-2 (Ephrin RBD domain-containing protein): implicated via orthology, IEA based on Efnb3 (Mmu)
- Y45G12C.3 (GST N-terminal domain-containing protein): implicated via orthology, IEA based on GSTP1 (Hsa)

Disease: movement disease
A brain disease that is characterized by a clinical syndrome of either hyperkinetic movement or hyperkinetic movement unrelated to weakness or spasticity.
Identifier: DOID:480
Synonyms: Dyskinesia Syndrome; dyskinesia syndromes; Etat Marbre; Movement Disorder; Movement Disorders; Movement Disorder Syndrome
Parent terms: is a central nervous system disease; is a brain disease
Child terms with annotated genes: Parkinsonism (281); congenital mirror movement disorder (3); neurodevelopmental disorder with involuntary movements (1); choreatic disease (97); Stiff-Person syndrome (4); extrapyramidal and movement disease (40); Angelman syndrome (2); tic disorder (4); pantothenate kinase-associated neurodegeneration (2); multiple system atrophy (11); dystonia (58); progressive supranuclear palsy (4); Wilson disease (13); Dyskinesias (354)
